Set: GOBP_GONADOTROPIN_SECRETION
Species: Homo sapiens
Database: MSigDB 2026.2.Hs, GO biological process
Description: gonadotropin secretion
Exact source: GO:0032274

Members (16):
- FOXD1 (forkhead box D1)
- GJA1 (gap junction protein alpha 1)
- GNAQ (G protein subunit alpha q)
- GNRHR (gonadotropin releasing hormone receptor)
- INHA (inhibin subunit alpha)
- INHBA (inhibin subunit beta A)
- INHBB (inhibin subunit beta B)
- KISS1 (KiSS-1 metastasis suppressor)
- KISS1R (KISS1 receptor)
- LEP (leptin)
- NIBAN2 (niban apoptosis regulator 2)
- NPVF (neuropeptide VF precursor)
- OPRK1 (opioid receptor kappa 1)
- TACR2 (tachykinin receptor 2)
- TACR3 (tachykinin receptor 3)
- TBX3 (T-box transcription factor 3)
